# branching involved in salivary gland morphogenesis

Organism: Homo sapiens
Source: Gene Ontology annotations
Aspect: biological process
Evidence codes: ISS sequence or structural similarity

The process in which the branching structure of the salivary gland is generated and organized.

Genes annotated directly (1):
- FGFR2 (fibroblast growth factor receptor 2): involved in, ISS

Identifier: GO:0060445
Parent terms: is a morphogenesis of a branching epithelium; part of salivary gland morphogenesis
Child terms with annotated genes: branch elongation involved in salivary gland morphogenesis (1)
